negative regulation of cardiac vascular smooth muscle cell differentiation
Homo sapiens, Gene Ontology annotations

Any process that stops, prevents or reduces the frequency, rate or extent of cardiac vascular smooth muscle cell differentiation.

Identifier: GO:2000723
Synonyms: negative regulation of heart vascular smooth muscle cell differentiation
Parent terms: is a negative regulation of vascular associated smooth muscle cell differentiation; is a negative regulation of cardiocyte differentiation; is a regulation of cardiac vascular smooth muscle cell differentiation
Regulates: negatively regulates cardiac vascular smooth muscle cell differentiation
Aspect: biological process
Evidence codes: IEA electronic annotation; ISS sequence or structural similarity

Genes annotated directly (1):
- HEY2 (hes related family bHLH transcription factor with YRPW motif 2): involved in, ISS; IEA
